GO term: heme oxidation
Species: Sus scrofa
Database: Gene Ontology annotations
Description: The chemical reactions and pathways resulting in the loss of electrons from one or more atoms in heme.
Identifier: GO:0006788
Synonyms: haem oxidation
Parent terms: is a heme metabolic process; part of porphyrin-containing compound catabolic process
Aspect: biological process
Evidence codes: IBA biological aspect of ancestor; IEA electronic annotation; ISS sequence or structural similarity

Genes annotated directly (2):
- HMOX1 (heme oxygenase 1): involved in, IEA; IBA; ISS
- HMOX2 (heme oxygenase 2): involved in, IEA; IBA
